# GO0016324 apical plasma membrane

Organism: Mus musculus
Source: miEAA, miRWalk GO mature

microRNAs (34):
mmu-miR-122-5p, mmu-miR-26a-5p, mmu-miR-9-5p, mmu-let-7b-5p, mmu-miR-17-5p, mmu-miR-340-5p, mmu-miR-30a-5p, mmu-miR-370-3p, mmu-miR-7b-5p, mmu-miR-181a-5p, mmu-miR-101b-3p, mmu-miR-297a-5p, mmu-miR-34b-5p, mmu-miR-19b-3p, mmu-miR-1a-3p, mmu-miR-96-5p, mmu-miR-190a-5p, mmu-miR-24-3p, mmu-miR-155-5p, mmu-miR-103-3p, mmu-miR-206-3p, mmu-miR-362-5p, mmu-miR-124-3p, mmu-miR-301b-3p, mmu-miR-149-5p,
mmu-miR-107-3p, mmu-miR-199a-5p, mmu-miR-223-3p, mmu-miR-425-5p, mmu-miR-15a-5p, mmu-miR-541-5p, mmu-miR-136-5p, mmu-miR-30e-5p, mmu-miR-324-3p
